# CHEMBL260092

Organism: Homo sapiens
Source: DSigDB
Evidence: kinase inhibitor profiling, Roche panel

Targets (6):
- NTRK2 (neurotrophic receptor tyrosine kinase 2): Ki 6.30957 nM
- NTRK1 (neurotrophic receptor tyrosine kinase 1): Ki 7.94328 nM
- AURKB (aurora kinase B): Ki 3.16228 nM
- KIT (KIT proto-oncogene, receptor tyrosine kinase): Ki 1.0 nM
- FLT4 (fms related receptor tyrosine kinase 4): Ki 6.30957 nM
- FLT1 (fms related receptor tyrosine kinase 1): Ki 1.25893 nM
